Gene-disease associations from all sources, text mining included, DisGeNET
Organism: Homo sapiens

Catamenial pneumothorax: TECR
Cataract in old age: EGLN3
Cataract secondary to ocular disorder: TGFB2, FGF2, GALK1, GALT, CFI
Cataract, Age-Related Nuclear: KCNAB1, CPLX2, FOCAD, MMAB
Cataract, Autosomal Dominant Nuclear: GJA3, GJA8
Cataract, Autosomal Dominant, Multiple Types 1: BFSP2
Cataract, Autosomal Recessive Congenital 1: CRYAA, CRYAA2
Cataract, Autosomal Recessive Congenital 3: FOXE3
Cataract, Congenital Nuclear, Autosomal Recessive 2: CRYBB3
Cataract, Congenital Nuclear, Autosomal Recessive 3: CRYBB1
Cataract, Congenital Zonular, with Sutural Opacities: CRYBA1
Cataract, Congenital, Cerulean Type, 2: CRYBB2, CCA1, ECE1, GFM1
Cataract, Cortical, Juvenile-Onset: BFSP1
Cataract, Juvenile, With Microcornea And Glucosuria: SLC16A12
Cataract, Nuclear Diffuse Nonprogressive: VIM
Cataract, Posterior Polar, 2: CRYAB
Cataract, Posterior Polar, 4, With Microphthalmia And Neurodevelopmental Abnormalities: PITX3
Cataract, Pulverulent, Juvenile-Onset: MAF
Cataract, Punctate, Progressive Juvenile-Onset: CRYGD
Cataract, Variable Zonular Pulverulent: IL2RG
Cataract, Zonular Pulverulent 1: GJA8, GJA3, IL2RG
Cataract, Zonular Pulverulent 3: GJA3
Cataract, autosomal recessive congenital 2: FYCO1
Cataract, congenital, with microcornea or slight microphthalmia: NHS, PPEF1, RBBP7, RAI2
Cataract, posterior polar, 3: CHMP4B, BFSP1
Cataracts, Congenital, with Sensorineural Deafness, Down Syndrome-Like Facial Appearance, Short Stature, and Mental Retardation: MAF
Catastrophic Illness: GCG
Catastrophic antiphospholipid syndrome: KLK3, SH2B2
Catatonia, Malignant: CHRM4, FLNA, GYPA, GYPB, GYPE
Catatonia, Organic: CHRM4
Catatonic Rigidity: CYP2D6, GCH1, NPY, NTS, PDE8B
Catatrichy: SOX10
Catecholaminergic Polymorphic Ventricular Tachycardia Type 1: RYR2, KCNH2, KCNE2
Catel Manzke syndrome: TGDS, IMPAD1, CANT1
Catheter infection: SERPINB9, SUMF2, NOD2
Cauda Equina Paraganglioma: SDHD
Cauda Equina Syndrome: CSF2, HLA-B, LAMC2
Caudal Duplication Anomaly: AXIN1
Caudal Dysgenesis Syndrome: VANGL1, PCSK5
Caudal dysplasia syndrome: FUZ, VANGL1
